Organism: Sus scrofa
Source: Gene Ontology annotations
Aspect: biological process
Evidence codes: IEA electronic annotation

Genes annotated directly (1):
- FOXD1 (forkhead box D1): involved in, IEA

GO term: dichotomous subdivision of terminal units involved in ureteric bud branching
The process in which a ureteric bud bifurcates at its end.
Identifier: GO:0060678
Synonyms: bifid subdivision of terminal units involved in ureteric bud branching
Parent terms: is a dichotomous subdivision of an epithelial terminal unit; part of branching involved in ureteric bud morphogenesis
